PD224398
Homo sapiens, Probes & Drugs

Targets (6):
- BTK (Bruton tyrosine kinase): covalent
- JAK3 (Janus kinase 3): covalent
- MAP2K4 (mitogen-activated protein kinase kinase 4): covalent
- MAPK1 (mitogen-activated protein kinase 1): covalent
- MELK (maternal embryonic leucine zipper kinase): covalent
- RPS6KA3 (ribosomal protein S6 kinase A3): covalent
